# rhabdomere R5

Organism: Drosophila melanogaster
Source: FlyBase phenotype annotations (phenotypic class, or the anatomical structure affected)

Any rhabdomere (FBbt:00004212) that is part of some photoreceptor cell R5 (FBbt:00004221).

Genes whose perturbation gives this phenotype (19):
- ktub (king tubby): ktub<115-4> (conditional) PMID:23228091
- ari-1 (ariadne 1): ari-1<3747> (somatic clone) PMID:10880484
- rdgB::Rnor\Pitpna: rdgB::Rnor\Pitpna<ninaE.PM> PMID:9334340
- norpA (no receptor potential A): norpA<EE5> PMID:11086989
- ninaE (neither inactivation nor afterpotential E): ninaE<P37H> PMID:16049034; ninaE<ΔAsn20> PMID:10811808; ninaE<1> PMID:10441750; 14 more
- oc (ocelliless): oc<uvi> PMID:12967559
- ben (bendless): ben<1> PMID:8182464; ben<1> PMID:8394720
- rdgB (retinal degeneration B): rdgB<su100> PMID:9927463; rdgB<T59E.ninaE> PMID:9334340; rdgB<9> PMID:9927463; 1 more
- mbl (muscleblind): mbl<E127> PMID:9334280; mbl<E2> PMID:9334280; mbl<E27> PMID:9334280; 2 more
- ttk (tramtrack): ttk<1> PMID:8504931
- Cnx99A (Calnexin 99A): Cnx99A<1> PMID:16423697
- Rab6 (Rab6): Rab6<Q71L.ninaE> PMID:9685396
- Lrpprc2 (Leucine-rich pentatricopeptide repeat containing 2): Lrpprc2<E> (adult stage, progressive, somatic clone, conditional) PMID:26176594; Lrpprc2<A> (adult stage, progressive, somatic clone, conditional) PMID:26176594
- Su(rdgB)116 (Su(rdgB)116): Su(rdgB)116<116> PMID:9927463
- rdgC (retinal degeneration C): rdgC<306> PMID:11086990
- ninaG (ninaG): ninaG<P330> PMID:15640158
- ort (ora transientless): ort<1> PMID:8885197; ort<1> PMID:2004416; ort<unspecified> PMID:1569127
- rdgA (retinal degeneration A): rdgA<unspecified> PMID:1569127
- prom (prominin): prom<2> PMID:11782408

Identifier: FBbt:00004222
Parent terms: is a rhabdomere of eye photoreceptor cell; part of photoreceptor cell R5
